Organism: Candida albicans SC5314
Source: Gene Ontology annotations
Aspect: molecular function
Evidence codes: IBA biological aspect of ancestor; IDA direct assay; IEA electronic annotation

Genes annotated directly (3):
- BDF1 (chromatin-binding protein): enables, IDA PMID:28516956; IBA
- BLM3 (Blm3p): enables, IEA
- CAALFM_C304540CA (uncharacterized protein): enables, IBA

Further genes annotated to more specific terms (2):
- CGA1
- PWP1 (rRNA-processing protein)

GO term: histone reader activity
A chromatin adaptor activity that brings together a protein and a specific form of histone, either modified by a post-translational modification, or the unmodified form. Histone readers have roles in many processes, including in centromere function or in modulating the accessibility of cis-regulatory regions to the transcription machinery.
Identifier: GO:0140566
Synonyms: histone reader
Parent terms: is a chromatin-protein adaptor activity
Child terms with annotated genes: histone H4 reader activity (2)
